Organism: Rattus norvegicus
Source: MSigDB C2, Enrichment Map gene sets
Note: members projected from human orthologs

Genes (60):
Adcy1 Adcy2 Adcy3 Adcy4 Adcy5 Adcy6 Adcy7 Adcy8 Adra1b Akt1 Arhgef1 Bcar1 Casp3 Crk Egfr Fos Gab1 Gna11 Gna12 Gna13 Gna14 Gna15 Gnai1 Gnai2 Gnai3
Gnao1 Gnaq Gnaz Gnb1 Gsk3b Hbegf Hras Il6 Jun Lpar1 Lpar2 Lpar3 Lpar4 Lyn Mmp2 Mmp9 Nfkb1 Nfkbia Nherf2 Pik3cb Pik3r1 Plcb3 Plcg1 Pld2 Prkcd
Prkce Prkd1 Ptk2 Ptk2b Pxn Rac1 Rela Rhoa Src Tiam1

Pathway: PID_LYSOPHOSPHOLIPID_PATHWAY
